microRNA set: UBQLN2
Species: Homo sapiens
Database: miEAA, NPInter mature

microRNAs (171):
hsa-miR-103a-2-5p, hsa-miR-105-3p, hsa-miR-106a-3p, hsa-miR-106b-3p, hsa-miR-107, hsa-miR-1179, hsa-miR-1183, hsa-miR-1185-5p, hsa-miR-1197, hsa-miR-1208, hsa-miR-1237-3p, hsa-miR-1255b-5p, hsa-miR-126-3p, hsa-miR-1261, hsa-miR-1270, hsa-miR-1276, hsa-miR-129-1-3p, hsa-miR-129-2-3p, hsa-miR-1290, hsa-miR-1294, hsa-miR-1303, hsa-miR-130a-3p, hsa-miR-130b-3p, hsa-miR-1321, hsa-miR-1323,
hsa-miR-140-3p, hsa-miR-141-3p, hsa-miR-147a, hsa-miR-149-3p, hsa-miR-150-3p, hsa-miR-154-3p, hsa-miR-16-2-3p, hsa-miR-17-3p, hsa-miR-186-3p, hsa-miR-1911-3p, hsa-miR-193b-3p, hsa-miR-195-3p, hsa-miR-19a-3p, hsa-miR-19b-1-5p, hsa-miR-200a-3p, hsa-miR-200b-3p, hsa-miR-200c-3p, hsa-miR-203a-3p, hsa-miR-2053, hsa-miR-20a-3p, hsa-miR-20b-3p, hsa-miR-210-3p, hsa-miR-2113, hsa-miR-2115-3p, hsa-miR-221-3p,
hsa-miR-223-3p, hsa-miR-224-3p, hsa-miR-2276-3p, hsa-miR-27b-3p, hsa-miR-297, hsa-miR-298, hsa-miR-301a-3p, hsa-miR-301b-3p, hsa-miR-302b-3p, hsa-miR-302d-3p, hsa-miR-30a-3p, hsa-miR-30b-3p, hsa-miR-30c-1-3p, hsa-miR-30d-3p, hsa-miR-30e-3p, hsa-miR-3120-3p, hsa-miR-3126-3p, hsa-miR-3133, hsa-miR-3136-5p, hsa-miR-3137, hsa-miR-3138, hsa-miR-3140-3p, hsa-miR-3143, hsa-miR-3145-3p, hsa-miR-3146,
hsa-miR-3148, hsa-miR-3150a-3p, hsa-miR-3171, hsa-miR-3173-3p, hsa-miR-3175, hsa-miR-3180-3p, hsa-miR-3182, hsa-miR-3202, hsa-miR-335-3p, hsa-miR-337-3p, hsa-miR-338-3p, hsa-miR-33a-3p, hsa-miR-340-3p, hsa-miR-34b-3p, hsa-miR-373-3p, hsa-miR-374a-3p, hsa-miR-380-3p, hsa-miR-409-3p, hsa-miR-425-3p, hsa-miR-4266, hsa-miR-4269, hsa-miR-4275, hsa-miR-4295, hsa-miR-4307, hsa-miR-4310,
hsa-miR-432-3p, hsa-miR-448, hsa-miR-449c-3p, hsa-miR-452-3p, hsa-miR-454-3p, hsa-miR-486-3p, hsa-miR-487b-3p, hsa-miR-489-3p, hsa-miR-491-3p, hsa-miR-492, hsa-miR-493-3p, hsa-miR-505-3p, hsa-miR-513a-3p, hsa-miR-513b-5p, hsa-miR-514a-3p, hsa-miR-514b-3p, hsa-miR-518a-3p, hsa-miR-519d-3p, hsa-miR-526b-3p, hsa-miR-527, hsa-miR-539-5p, hsa-miR-543, hsa-miR-544a, hsa-miR-545-3p, hsa-miR-548a-3p,
hsa-miR-548a-5p, hsa-miR-548b-3p, hsa-miR-548c-3p, hsa-miR-548d-3p, hsa-miR-548e-3p, hsa-miR-548f-3p, hsa-miR-548g-3p, hsa-miR-548h-5p, hsa-miR-548i, hsa-miR-548j-5p, hsa-miR-548k, hsa-miR-548l, hsa-miR-548o-3p, hsa-miR-548p, hsa-miR-548t-5p, hsa-miR-548w, hsa-miR-550a-3p, hsa-miR-561-3p, hsa-miR-568, hsa-miR-569, hsa-miR-581, hsa-miR-582-3p, hsa-miR-583, hsa-miR-586, hsa-miR-590-3p,
hsa-miR-599, hsa-miR-600, hsa-miR-607, hsa-miR-616-3p, hsa-miR-619-3p, hsa-miR-620, hsa-miR-621, hsa-miR-624-3p, hsa-miR-625-3p, hsa-miR-630, hsa-miR-653-5p, hsa-miR-664a-3p, hsa-miR-665, hsa-miR-675-3p, hsa-miR-764, hsa-miR-765, hsa-miR-885-3p, hsa-miR-889-3p, hsa-miR-890, hsa-miR-93-3p, hsa-miR-934
